# Peptic Esophagitis

Organism: Homo sapiens
Source: Enrichr library DisGeNET
Set type: genes associated with a disease
Resource: https://www.disgenet.org

Genes (45):
- APC (APC regulator of Wnt signaling pathway)
- ATP12A (ATPase H+/K+ transporting non-gastric alpha2 subunit)
- BMP4 (bone morphogenetic protein 4)
- CCL2 (C-C motif chemokine ligand 2)
- CCL5 (C-C motif chemokine ligand 5)
- CDX2 (caudal type homeobox 2)
- CLDN3 (claudin 3)
- CLDN4 (claudin 4)
- CXCL8 (C-X-C motif chemokine ligand 8)
- CXCR1 (C-X-C motif chemokine receptor 1)
- CXCR2 (C-X-C motif chemokine receptor 2)
- CYLD (CYLD lysine 63 deubiquitinase)
- CYP2C19 (cytochrome P450 family 2 subfamily C member 19)
- DAPK1 (death associated protein kinase 1)
- DKK1 (dickkopf Wnt signaling pathway inhibitor 1)
- EGFR (epidermal growth factor receptor)
- ESR1 (estrogen receptor 1)
- F11R (F11 receptor)
- GAST (gastrin)
- GHR (growth hormone receptor)
- GSTP1 (glutathione S-transferase pi 1)
- HRH2 (histamine receptor H2)
- IGF1 (insulin like growth factor 1)
- IGF2 (insulin like growth factor 2)
- IGFBP3 (insulin like growth factor binding protein 3)
- IL10 (interleukin 10)
- IL12B (interleukin 12B)
- IL13 (interleukin 13)
- IL19 (interleukin 19)
- IL1B (interleukin 1 beta)
- IL1RN (interleukin 1 receptor antagonist)
- IL2 (interleukin 2)
- IL23A (interleukin 23 subunit alpha)
- IL36RN (interleukin 36 receptor antagonist)
- IL5 (interleukin 5)
- IL6 (interleukin 6)
- KCNH2 (potassium voltage-gated channel subfamily H member 2)
- MT-CO2 (mitochondrially encoded cytochrome c oxidase II)
- PSMB9 (proteasome 20S subunit beta 9)
- PTGES (prostaglandin E synthase)
- PTGS2 (prostaglandin-endoperoxide synthase 2)
- TJP1 (tight junction protein 1)
- TNF (tumor necrosis factor)
- VDR (vitamin D receptor)
- XRCC1 (X-ray repair cross complementing 1)
